Organism: Candidozyma auris
Source: Gene Ontology annotations
Aspect: biological process
Evidence codes: IEA electronic annotation

Genes annotated directly (2):
- B9J08_004837: acts upstream of or within, IEA
- CJI97_004615: acts upstream of or within, IEA

GO term: pyridoxine biosynthetic process
The chemical reactions and pathways resulting in the formation of pyridoxine, 2-methyl-3-hydroxy-4,5-bis(hydroxymethyl)pyridine, one of the vitamin B6 compounds.
Identifier: GO:0008615
Synonyms: pyridoxine anabolism; pyridoxine biosynthesis; pyridoxine formation; pyridoxine synthesis
Parent terms: is a pyridoxine metabolic process; is a vitamin B6 biosynthetic process
